Organism: Homo sapiens
Source: DisGeNET, all sources
Class: Disease or Syndrome

Score 0.3 or more (1):
SOD1

Score 0.1 to 0.3 (30):
SNCG, SOD2, VEGFA, VPS54, ANK3, CTNND2, ERBB4, HOXD10, IDE, ITGA9, MOBP, OPCML, MASP1, SLC25A12, INPP4B, ABCG1, KCNMB2, OLFM4, UNC13A, SARM1, CAMTA1, PSD3, ZFYVE26, MEG8, METTL21A,
CLVS1, C9orf72, ADGRD1, KRT18P55, SLC9A9

Disease: AMYOTROPHIC LATERAL SCLEROSIS 1, AUTOSOMAL RECESSIVE
UMLS: C3542025
